Organism: Homo sapiens
Source: DSigDB
Evidence: ChEMBL activity

Targets (7):
- MAPT (microtubule associated protein tau): Potency 14125.4 nM
- CYP2D6 (cytochrome P450 family 2 subfamily D member 6 (gene/pseudogene)): Potency 3981.1 nM; AC50 3981.07 nM
- ALDH1A1 (aldehyde dehydrogenase 1 family member A1): Potency 79.4 nM; Potency 50.1 nM
- ALOX15 (arachidonate 15-lipoxygenase): Potency 10000.0 nM
- ALOX15B (arachidonate 15-lipoxygenase type B): Potency 7943.3 nM
- TP53 (tumor protein p53): Potency 6309.6 nM
- CYP1A2 (cytochrome P450 family 1 subfamily A member 2): AC50 12589.2 nM

Compound: Apoptosis Activator 2
